Organism: Rattus norvegicus
Source: Gene Ontology annotations
Aspect: biological process
Evidence codes: IEA electronic annotation; ISO sequence orthology

Genes annotated directly (1):
- Megf10 (multiple EGF-like domains 10): involved in, IEA; ISO

Further genes annotated to more specific terms (42):
Tenm4 Fos Kpna1 Arid2 Poldip2 Dsn1 Bmp10 Tgfb2 Naa35 Ndc80 Fes Mir504 Abl1 Ski Src Nol3 Ccn3 Ednra Notch1 Csf1r Rxrb Sugt1 Smad1 Foxc2 Spon2
Prkar1a Pcsk5 Kras Dipk2a Nkx2-5 Agt Prnp Kcnn4 Rxra Tk1 Enpp1 Tgfbr3 Rtl1 Foxc1 Ptpn11 Myb Ddit3

GO term: muscle cell proliferation
The expansion of a muscle cell population by cell division.
Identifier: GO:0033002
Synonyms: myocyte proliferation
Parent terms: is a cell population proliferation
Child terms with annotated genes: striated muscle cell proliferation (29); smooth muscle cell proliferation (14)
